# aldehyde biosynthetic process

Organism: Homo sapiens
Source: Harmonizome dataset GO Biological Process Annotations 2023
Set type: biological process
Association: gene-biological process associations from curated gene annotations
Measurement: association by literature curation

The chemical reactions and pathways resulting in the formation of aldehydes, any organic compound with the formula R-CH=O. (Gene Ontology, GO_0046184)

Genes (7):
- TPI1 (triosephosphate isomerase 1)
- CYP11B1 (cytochrome P450 family 11 subfamily B member 1)
- CYP11B2 (cytochrome P450 family 11 subfamily B member 2)
- CACNA1H (calcium voltage-gated channel subunit alpha1 H)
- DDR2 (discoidin domain receptor tyrosine kinase 2)
- PNPO (pyridoxamine 5'-phosphate oxidase)
- KDM3A (lysine demethylase 3A)

Link: http://amigo.geneontology.org/amigo/term/GO_0046184
